microRNA set: CLNK
Species: Homo sapiens
Database: miEAA, miRTarBase mature

microRNAs (40):
hsa-miR-1228-3p, hsa-miR-1976, hsa-miR-204-5p, hsa-miR-211-5p, hsa-miR-3182, hsa-miR-3682-5p, hsa-miR-377-3p, hsa-miR-4279, hsa-miR-4287, hsa-miR-4469, hsa-miR-4652-3p, hsa-miR-4659a-3p, hsa-miR-4659b-3p, hsa-miR-4685-3p, hsa-miR-4713-5p, hsa-miR-4722-3p, hsa-miR-4740-3p, hsa-miR-548ac, hsa-miR-548ae-3p, hsa-miR-548ah-3p, hsa-miR-548aj-3p, hsa-miR-548am-3p, hsa-miR-548aq-3p, hsa-miR-548bb-3p, hsa-miR-548d-3p,
hsa-miR-548h-3p, hsa-miR-548j-3p, hsa-miR-548x-3p, hsa-miR-548z, hsa-miR-629-3p, hsa-miR-6727-3p, hsa-miR-6747-3p, hsa-miR-6768-5p, hsa-miR-6778-3p, hsa-miR-6832-3p, hsa-miR-6867-3p, hsa-miR-6875-3p, hsa-miR-7113-3p, hsa-miR-8485, hsa-miR-942-5p
